microRNA set: GO0045103 intermediate filament based process
Species: Rattus norvegicus
Database: miEAA, miRWalk GO mature

microRNAs (15):
- rno-miR-185-5p
- rno-miR-129-5p
- rno-let-7c-5p
- rno-let-7i-5p
- rno-let-7b-5p
- rno-miR-320-3p
- rno-miR-92a-3p
- rno-miR-138-5p
- rno-miR-223-3p
- rno-let-7b
- rno-let-7i
- rno-let-7a-5p
- rno-miR-338-3p
- rno-miR-382-5p
- rno-let-7d-3p
